# hsa-miR-145-5p

Organism: Homo sapiens
Source: ENCORI (starBase), predicted sites supported by Argonaute CLIP-seq

Targets (1436):
DAG1, ATP5MC3, LAMTOR5, TRIM36, NDEL1, HK1, MYL12A, CLINT1, PAN2, USP31, TMX2, RPS6, PTK2, ATP13A2, CAP1, TMBIM6, ACBD3, BCLAF1, UBE2Q1, WDTC1, GABARAPL2, LRRC8B, CLCN3, YWHAQ, SRGAP1,
AP2B1, EARS2, KIAA0513, ADGRL1, ZNF430, TMOD1, TOMM22, WBP4, WDR48, PCBP2, NUP153, AHR, ITPRID2, CBL, PXN, CD81, MAP3K3, ZFHX4, TEX261, SPRY4, MFAP3, RBM12, KDM2A, FGFBP3, PRP4K,
RYR2, PPP4R2, MBNL2, PALS1, OS9, RBM3, INPP5F, TIMM17A, YWHAG, SIK1, COPB1, H2AX, TNFRSF21, CD59, PPP1R9B, RGS5, MTMR3, RAD23B, GGA3, SERF2, UGCG, SCAMP3, NUP43, ABCA1, POLDIP2,
QKI, DIXDC1, GMFB, FSCN1, PBRM1, PLAGL2, AKAP12, RABGAP1, ACP3, NUCLEOLIN, MORC4, NCOA5, CLASP2, FAM3C, APH1A, RHOH, RASSF2, RFX4, KIF3B, TRIM52, FZD4, IGFBP4, SERPINE1, NIN, CHD2,
ERBB3, TCTN1, TSPAN31, KIF1B, SLC16A1, DNM3, AC007192.1, SLF2, MAP3K5, EPDR1, TRIP11, RPS6KA4, SCN2A, SPTLC2, H2AZ2, TP53INP1, BZW1, HIC2, ZNF317, ZNF813, STXBP3, SLC16A2, BRWD3, MX1, CPLX2,
UBE2G2, CCN2, SUN1, AGO4, SLC1A1, RLIM, ZC3HAV1, IER3IP1, NDFIP2, PTEN, RAPH1, NR2F2, PRC1, CCDC59, CHMP2B, PSMC5, ARHGAP11A, PVR, AFG3L2, ECE1, MAPK8IP3, PGAP3, EEA1, BCL2L11, ZNF664,
RER1, MOB1B, GTF3C4, CMTM8, EXT1, TGFBR2, NUDCD3, ZNF146, CCNL1, FUT9, CDC25A, RAB39A, TTPAL, KIF3A, PIP4K2A, PLS3, ZDHHC16, IL1RAP, PCDH18, RBPMS2, PDE8A, UBE2E2, DYRK1B, CAD, EIF2AK1,
HMGA2, ARHGAP19, C12orf76, GOLM1, ZNF106, ATP11A, CXCL11, UBE4A, NFIL3, CLIP1, FAM135A, POM121C, LCOR, USP14, GALNT4, SSR1, CLTC, HSPA4, NUCKS1, VANGL1, GASK1B, TBX15, RNF2, ATXN2L, TMEM178A,
SHOC2, RECK, SMARCD1, KIAA1958, PPP3CA, ZNF714, SLC26A2, CCNA2, NUFIP2, ZBTB6, SPPL3, TOR1A, EID2B, PAK1, THRAP3, ARHGAP12, SRP72, CEP350, COPZ1, PKIA, MNMIP1, OXR1, MAPRE2, STC2, UBR7,
SEPTIN8, EXOC8, ADARB1, NUP50, CRYBG1, PRDM1, FADS2, ARHGEF6, TAX1BP3, SPATS2, NME1, SLC6A8, TMED10, ZFYVE9, CACNB2, LMNB2, MTSS1, ACAP2, PLCL2, NUCB2, DMRT3, ERF, OAS3, SERINC5, CAB39,
HDDC2, ZNF202, ECI2, SH3PXD2A, RC3H1, ERBB4, KLF11, FCF1, MYO5A, STXBP5, WBP2, SLC35D1, FAM222B, GRB2, YIPF6, VPS26A, IREB2, SELENOI, TMEM127, UBXN2A, MAVS, PDE4D, TIMMDC1, TRIM2, DERA,
ZNF319, FKTN, EFR3A, RTN3, PRKAA2, RBM25, AL033529.1, SRSF6, RNF144B, FILIP1, NTN4, SRRM2, MRPS16, DCAF12, RAB21, DOCK9, RXRA, RAB11FIP4, TRAPPC10, CRIM1, GABARAPL1, ZSWIM6, FOXO1, SRI, PEG10,
SEC61A1, LRP6, RIT1, AGGF1, GRIA2, REPS2, TMEM9B, AARS1, TBPL1, E2F3, LETMD1, TLE4, P4HA1, AL121758.1, CTNNBIP1, ELMO1, FYRD1, AC068831.6, ANKRD52, STK35, RBM23, HOXC11, CCN1, CPEB3, BLOC1S2,
SLC39A14, HTATSF1, TGFB2, RFX7, POFUT3, GLIPR1, TRMT2B, ETNK1, AC069544.1, ITGB8, CTTNBP2, AC008695.1, AKIRIN1, CCDC43, DPM2, GCLM, LOX, FOXF2, PTP4A1, UHMK1, SERINC3, SEMA3A, LIMCH1, NCAM1, TBC1D2B,
RUNX3, INHBB, SLC25A25, ACTR2, L3MBTL2, ERP44, EIF2AK4, ANKRD27, ZNF765, DIS3L, ARSK, HIPK2, BCAT1, CRKL, NUP210, HLTF, FOSL2, GRIA3, IRS2, UCK1, NDUFS5, USP24, ADAM17, NXPE3, NRAS,
DCP2, YPEL1, CYB5D1, KLHL28, ZNF480, SNX24, GRPEL2, SIRT1, HELLS, CC2D1B, CCNJ, TMEM209, IPO8, MBLAC2, NET1, CELSR1, BICC1, AL031681.2, MAX, GFOD1, NR1D2, CDC40, ADAM10, TCEAL8, AKIRIN2,
CTPS1, CBFB, KLF4, GANAB, FNDC3A, CLSTN1, ARRDC3, ARAF, TTC19, PCGF3, SIPA1L2, ESCO2, MTF1, SLC25A36, AGFG1, ANK3, FXR2, STMN1, SF3B1, EML4, EEF1G, SYNJ1, ARL6IP5, GINS3, SLC4A10,
BTG1, ZNF302, F11R, PPP1R14C, DIP2A, SP9, CD36, JKAMP, SS18, ENC1, ARHGAP17, VAMP3, ELOVL6, GPD2, PRR14L, AQP3, ARPC5, SMAD3, MTX3, NPC1, EDEM1, MAP1B, FZD6, STK40, USP37,
TMEM106B, MZT1, DNAJC10, FMNL2, CELSR2, PHACTR4, BTN2A2, IVNS1ABP, NFATC1, SRRM4, AGAP1, SNTB2, TRIM44, PDGFA, MAP3K2, SIK2, ANKRD40, CACUL1, ZNF441, SPINDOC, RBM20, AGO1, RABEP1, VASH2, ARFGEF1,
LDB1, EEF1A2, EPHB3, CLCN5, ARHGAP5, CCZ1, HERPUD1, KPNA6, SWAP70, PFAS, MRTO4, BRD4, CD200, COG8, MED13, ETS2, CTNND1, TXNL1, RAPGEF3, LIN7C, ESYT1, TM9SF4, TPM3, EMC8, GNA13,
ARHGEF12, CYREN, VWA5A, ATP6V0B, TNPO1, ACACA, MAP3K9, MKLN1, TAOK1, BIRC2, TBC1D5, DORIP1, SYNRG, RCAN1, NUDCD1, CDR2L, ERN1, LEPROTL1, AC015813.2, ARF6, GNPNAT1, PURA, SH3RF1, SLC1A4, LRATD2,
SLC35A4, ABL2, TMEM123, SACS, FRAT2, AC093525.2, RAB5C, ZNF460, SLC30A1, AGPAT5, SLC16A14, TMA16, CCDC149, MAP4K4, PREPL, DPP9, MAGI2, ELK4, CYB561, MAP2K4, TNRC6B, OAZ2, NUS1, MAP3K11, PIP4K2C,
CDK5RAP3, NUAK1, RAB23, STT3A, ULK1, ERLIN1, RNF187, MOSMO, TRAM1, TSPAN6, AKAP11, ATRX, ARID1A, ONECUT2, CNN2, IFNAR1, TLCD5, STC1, ACVR2B, BCR, RTL8A, MOCS2, NDUFAF7, SLC5A6, TXLNG,
SCAF11, THBD, MARK2, ZFP90, PGAP6, NFIA, MBD2, PNPLA6, TMEM222, ARID4B, NAA40, SLC41A1, ENSA, UBE2J2, ARF3, RHOQ, KIT, CYRIA, NOLC1, ARCN1, SFXN1, SULF1, CCDC28A, VEGFA, SBF2,
CTDSP2, STMP1, ADAM19, CCSAP, STRN3, WDR17, ALYREF, ZNF138, SORT1, ATF1, RUFY2, ZBTB8A, HHEX, RNF122, PCYOX1, UBA52, IGFBP6, ABAT, CANT1, HEG1, RASA1, PSIP1, REEP5, ANKFY1, ZNF100,
SGCB, CREB5, NUDT12, ZNF561, ASAP2, SECISBP2, XPO7, PC, TRAK1, ANGEL2, TMEM135, MYO6, CREG1, AC099811.2, HSPG2, ADRM1, OSTM1, FAM216A, DAB2, SLC31A1, SKIC8, NFIB, AGPAT3, TBC1D13, PURB,
ZNF117, SOX4, CLDN6, NCEH1, EIF5B, TUBG1, FLT1, GOLGB1, ARHGAP24, RTKN, FN1, CLOCK, IFT54, EMP1, GBP1, URM1, BCL7A, ZNF763, NDST1, PUM1, PLXND1, TMOD3, FNBP1, NACC1, EIF5,
GTPBP1, OSBP, ATP6V0C, TENT5C, ITGB3, ZNF791, ARFGEF2, PIBF1, MDM2, PRXL2C, CDK17, PRXL2B, ZCCHC14, BRPF3, VGLL4, CAV2, MINK1, STK38L, UBE2R2, RPS20, BIRC5, YTHDF2, RPL13, ARHGAP33, TRIM56,
ABCE1, COX15, HEBP1, ZNF570, CSRNP2, FBXO28, SLC12A6, AC026464.6, GCA, PDF, NT5C3A, NCSTN, CPSF4, AK2, ZBTB46, RUNX1, EIF4B, CWC22, CHMP6, MPZL1, TMEM129, DIS3, ACBD5, OGT, ZDHHC7,
BAZ1B, ARHGAP21, GTPBP2, AP1G1, CRTC3, BLOC1S6, SHCBP1, GPBP1, MNX1, CD93, SFN, MARCKS, SYNE3, RGL1, PAF1, TSPAN5, AHCYL2, PHACTR2, UTRN, TFPI, USP46, BCL6, CDV3, POFUT2, MDFIC,
LMLN, UTP15, EID2, ZSWIM4, LONRF2, CLIP3, ECT2, RPE, ATM, AP3M2, U2AF2, HNRNPH2, ADNP, ARGLU1, CEP170B, ZNF24, SNTB1, ZNF91, ZSCAN25, CTDNEP1, RAPGEF2, PPP1R9A, SEH1L, NOP14, PHKB,
ATG14, BBC3, RGS16, MPZL2, KPNA4, HYCC1, AFF4, COL12A1, KLHL15, HOXA5, MOB1A, PAFAH1B2, EFNA1, CYFIP2, CD44, RBM33, ALDH1L2, FXR1, RAB3C, SLC35B3, SFT2D3, PRLR, PPP2R1B, USP32, TPM1,
PTPRJ, NPAS2, WBP11, KATNBL1, SECISBP2L, SLC38A2, ZNF276, ZBTB10, LBR, TGOLN2, HOPX, WDFY1, ASL, FEM1C, ZIC2, PIKFYVE, ZNF107, MRTFB, ZNF711, BLTP3A, CYTH1, SNW1, CASTOR2, TSKU, POGZ,
RRAGD, ZBTB45, ZBTB47, MIOS, LHFPL2, GNS, SESN1, C1RL, ZNF669, PTPRF, HYCC2, MRAS, DCUN1D1, PRPSAP1, RGS3, ATP6V0E2, SRSF1, POMT2, CDC37L1, CALM3, VOPP1, RBM6, SP1, ZNF493, TMOD2,
IRAK2, RREB1, ZBTB44, BCAM, USP42, NFIC, SPIRE1, FRS2, ANKRD28, EFS, DUSP6, NRBP2, ALS2, STIM2, ANKRD13C, NAA50, MIER3, CNOT6, ARID2, S1PR2, PACC1, SLC16A3, GIMAP7, QSER1, SATB2,
PDP1, KCTD16, IMP3, LPGAT1, SSR3, PAXBP1, NAPB, GOLGA7, ACVR1B, ADD3, RAD9A, ZNF614, PMP22, RINT1, RTL6, TRIO, SF3B3, SMARCAD1, P2RX5-TAX1BP3, DBI, COL6A1, SLC5A3, COL5A3, CGGBP1, NPLOC4,
PKM, DPYSL2, CAPZB, STAM, PRKDC, ASAH1, ITCH, UBE2L3, SOX11, ARHGAP29, SLC25A44, G3BP1, GIT1, COL5A2, CFL2, CCZ1B, ABHD17C, XPO1, TERF2, MYRF, OPA3, KLHL14, PYGB, PI4KA, EHD1,
VMA21, APOLD1, ATP9A, APH1B, OTULIN, VCL, GLT8D1, ITPKB, AP3S1, TRIM65, PITPNB, BEND3, CCDC85A, CPEB4, VEZF1, MIMS1, ACTG1, SHROOM4, HPS6, TOM1L2, NUCB1, FAM107B, KRT80, PLA2G15, FER,
GNB1, ACTR1A, NRARP, ZNF652, FAM219A, RBM18, DYNLL2, TMEM63B, KDM6A, B4GALT5, FGF2, MMP2, DENND11, FGF5, SESN2, CREBZF, IGFBP5, ZG16B, DIAPH1, SH3D19, ZNF286A, CTSB, PRKX, HYPK, TMPPE,
HMOX1, FRMD4A, JDP2, LIMK1, SLC7A2, PPP6C, UBXN4, FYCO1, FLNB, RAB11FIP5, FAM110C, AP002990.1, AKAP1, PPP2R1A, ITPRIPL2, MLLT3, YEATS4, GET1, BAX, SLC39A9, ARL5B, MUC3A, ZNF254, TFRC, INO80D,
NFATC4, AKAP9, VEZT, TTL, RNF41, SPTY2D1, PEX19, ESR1, RAPGEF6, FZD5, GFAP, SLC35F6, SETD7, C19orf12, MEST, ADPRS, ZNF746, NHERF2, ZNF589, LRRC59, HMGA1, NPTX1, METAP2, ZNF451, TTC14,
PIK3IP1, TACC1, PAN3, GPR180, SORL1, ODR4, SLC61A1, CNEP1R1, PSME4, DHX15, TNFRSF11B, IDS, GUCY1A2, MYL12B, ANKRD50, PRPSAP2, GIGYF1, M6PR, ANAPC5, ADAM23, MOB4, DLC1, NRIP3, JUNB, SLC1A5,
MEF2D, NLK, ACTB, TMCC2, PODXL, YTHDC1, ITGA3, BMF, ELK3, LINGO1, PADI2, IST1, CELF1, RRM2B, AL135905.2, MRFAP1, CREB3L2, LARP4, ZFP36, TIRAP, ZNF516, SSH2, FLI1, SLC25A23, RCHY1,
STMN2, GPRC5A, AC244197.3, CDK6, MARF1, MBTD1, COX4I1, EPS15, STX12, ZWILCH, NRCAM, MTUS1, GCNT2, NAMPT, RPS6KA3, MET, ZNF257, SMC4, TAGLN2, ZNF439, XPNPEP3, ILF2, GLUL, SMURF1, NRP1,
DLG4, NOTCH2, SLC25A37, ASPNAT, HSPA5, WWC2, PDCD4, SLC36A1, NOB1, PNKD, AJUBA, KLF5, XRN1, NAA15, HACD2, SH3BP5, SESN3, INO80, ZBTB20, C3orf70, GLCCI1, CAPN10, MRS2, SEPTIN9, TXLNA,
TMEM167A, CDC27, PDE7A, YWHAE, DYRK1A, EXOC1, LYSMD3, IRS1, SLC4A7, TSC22D1, SMARCA5, IGF2BP3, ZNF585B, RSBN1, KLHL31, HSPA13, SH2B3, DTX4, ART3, HILPDA, UBA6, TK1, KIAA0040, LCLAT1, CCND2,
ANO6, HGH1, INIP, DICER1, MRGBP, SIKE1, MAPK9, SLC25A17, PARD6B, SHTN1, TBC1D23, TRIQK, S1PR3, MAB21L1, SLC2A13, SOX9, TMEM9, RSL1D1, MBP, KDR, PAFAH1B1, FHIP2A, LRIG1, RPS6KB1, BAZ2A,
IFI30, ZNF525, GOLM2, MAF, DST, VAPA, SUCLG1, AP1S2, ZFYVE26, CHP1, FMNL3, ZNF708, ATP2B2, STAU2, NDUFS2, PLXNA1, SRXN1, CLN8, YJU2B, BLCAP, ARHGEF40, SLC2A1, LAMP2, CHRNB2, TBC1D9,
GLIS3, COMT, LYPD3, UBTF, PCOLCE, CALU, CLCN4, CDCA7L, ABCF3, RDH11, BTBD1, MAPRE3, TRAPPC11, ZNF124, GTF3C1, RNF4, CTU2, IGF1R, YES1, AREL1, HMGCR, NIPA1, EPS8L2, ZNF761, ZCCHC2,
POC1B-GALNT4, TNFRSF10B, APOB, PAPOLA, PTAR1, NAP1L1, TGFBR1, AMFR, BAG3, DCAF7, NECAP1, TBC1D14, FNIP2, MLEC, PYCR2, ATXN1, LARP4B, HECTD1, LLPH, GPI, SELENOH, GPCPD1, DENND5B, KCNN4, USPL1,
TOR1B, NHSL3, ZNF384, GOSR2, GTF2A1, VPS26C, TRIM62, ZBTB14, ZNF704, RAB7A, H2AC12, PERP, DCN, GLYR1, DOCK4, PDGFC, HPRT1, LMBR1L, BAP1, HS6ST2, TWNK, CCBE1, TLNRD1, PGM3, PTPN12,
LDLR, GPRC5B, MBNL3, GOT2, PANK3, TET2, ANKS6, TSPYL1, AKR1B1, SMAD5, SPOPL, PSAT1, C5orf15, SERP1, KPNB1, IKZF2, PSRC1, EFCAB14, ABLIM1, TNFRSF10D, KHNYN, CMPK1, EPB41L5, POU2F1, RBM47,
EPB41, ZBTB41, MBNL1, EIF4G3, NNAT, TOP2A, FNDC3B, TNPO2, DVL3, SNX27, POP7, PER3, PRKD3, RNF34, RIMS4, VAMP4, DPY19L4, ATG4D, THUMPD3, ZNF83, SEC11A, JPT2, HOXB2, ADM2, CAMSAP2,
UBE3C, SOS2, EIF4A2, B4GALT3, AP001931.2, PHAF1, ZNF468, TIPARP, ROCK1, EIF4H, YTHDF1, ARIH2, REV3L, KIF21A, BRCC3, MYO1C, SLC11A2, NCOA3, MAGT1, MAP3K1, XIAP, MRPL17, PRKAB2, ERGIC2, ATP2B1,
OTUD4, AC005324.3, HIF1AN, TUG1, NLN, ZNF101, HNRNPC, XBP1, ANKRD13B, DDX31, KLF16, XYLT2, OAF, LCP1, ZNF195, EYA3, SLC7A1, PTP4A2, SLC1A2, RAB14, LASP1, ELF2, SENP2, ZNF626, SP3,
PSD3, PRTG, UHRF1, CCT7, SETX, ABRACL, HOXB6, MYCN, NDUFS1, POGK, SUCO, SIRPA, ARID3B, EEF1AKMT2, BCL10, GOPC, PAPSS2, ZNF212, MMP16, PPM1A, NIPAL3, PSAP, LARP1, SMC1A, ATP13A3,
ZMAT2, RRBP1, OSBPL9, CNDP2, NDUFAF2, KCNMA1, ZBTB33, AUTS2, ZFHX3, PLXNA2, TPT1, PTBP3, MAP1LC3B, MRPL28, TJP1, CNOT6L, ZNF226, CDH5, SLC30A9, EIF3G, CRNKL1, LGALS3BP, KANSL3, SURF4, CCDC50,
DEK, TCF4, TMED7, RTL8C, SON, MGAT4B, DDX21, CRLF3, TRIM71, RNF213, ZMYM4
